Organism: Homo sapiens
Source: Harmonizome dataset DisGeNET Gene-Disease Associations
Set type: disease
Association: gene-disease associations curated from genetic association studies
Measurement: genetic association by data aggregation from genome-wide association and other genetic association studies

Genes (200):
ABCB1, ACKR3, AHR, ALOX15, ANKRD36, AOAH, ARG2, BCL2, BLNK, BPIFA1, C3, C4BPA, CAMP, CASP3, CAV1, CCDC39, CCDC40, CCL26, CCL5, CCNO, CD180, CD1C, CD79B, CD8A, CFAP298,
CFAP300, CFTR, CHI3L1, CLC, COL17A1, CRLF2, CSF2, CST1, CTTN, CXCL12, CXCL6, CXCL8, CYP11A1, CYP11B1, CYSLTR1, CYSLTR2, DEFB4A, DEFB4B, DMBT1, DNAAF1, DNAAF11, DNAAF19, DNAAF2, DNAAF3, DNAAF4,
DNAAF5, DNAAF6, DNAH1, DNAH11, DNAH5, DNAI1, DNAI2, DNAJB13, DNAL1, DPP4, DRC1, DRC2, DRC4, DSG3, DSTN, DUOX1, EBI3, EGFR, EGR2, EREG, F2RL1, F3, GAS2L2, GJB1, GJB2,
GLCCI1, GSK3B, HAVCR2, HGF, HLA-DQA1, HMGB1, HPGDS, HPSE, HSD11B1, HSD11B2, HSPA4, HYDIN, ICAM1, IFNA1, IFNA13, IFNG, IL10, IL13, IL16, IL17A, IL19, IL1B, IL21, IL22, IL22RA1,
IL25, IL33, IL33R, IL37, IL4, IL4R, IL5, IL6, IL9, KIT, LRRC56, LTA, LYZ, MAPK8, MCIDAS, MET, MGP, MMP1, MMP2, MMP9, MMRN1, MT-CO2, MUC1, MUC5AC, MUC5B,
MUC8, MYDGF, NME8, NOS1, NR1I2, NR3C1, ODAD1, ODAD2, ODAD3, ODAD4, OFD1, PCDH1, PDPN, PGA3, PGA4, PGA5, PGM3, PLA2G1B, PLB1, POSTN, PTGDR2, PTGDS, PTGS1, PTGS2, RNASE2,
RNASE3, RNF168, RPGR, RSPH1, RSPH3, RSPH4A, RSPH9, RUNX2, S100A12, SCGB1A1, SCGB3A2, SELE, SERPINA1, SERPINH1, SFTPA1, SFTPB, SFTPD, SIPA1, SLC26A4, SLC52A1, SMN1, SMN2, SPAG1, SPARC, SPINK5,
SPP1, STK36, TAP1, TAP2, TAPBP, TAS2R38, TFF1, TFPI, TGFA, TGFB1, TLR2, TLR4, TLR9, TNF, TNFRSF8, TNFSF11, TP73, TRPV3, TRPV4, TSLP, TWIST1, VEGFA, WDPCP, YWHAZ, ZMYND10

Set: Chronic Sinusitis
A chronic form of sinusitis. (Human Phenotype Ontology, HP_0011109)
Link: https://www.disgenet.org/browser/0/1/0/C0149516
